Organism: Macaca mulatta
Source: Gene Ontology annotations
Aspect: biological process
Evidence codes: IEA electronic annotation

Genes annotated directly: involved in, IEA (4):
PCSK1, PCSK5, DMD, FURIN

Further genes annotated to more specific terms (10):
BDH2 ELANE GCLC GCLM GSS HAGH KLK5 MGST2 SLC1A1 SLC1A2

GO term: peptide biosynthetic process
The chemical reactions and pathways resulting in the formation of peptides, compounds of 2 or more (but usually less than 100) amino acids where the alpha carboxyl group of one is bound to the alpha amino group of another. This may include the translation of a precursor protein and its subsequent processing into a functional peptide.
Identifier: GO:0043043
Synonyms: peptide anabolism; peptide biosynthesis; peptide formation; peptide synthesis
Parent terms: is a peptide metabolic process; is a biosynthetic process
Child terms with annotated genes: antimicrobial peptide biosynthetic process (2); nonribosomal peptide biosynthetic process (8)
